microRNA set: GO0004075 biotin carboxylase activity
Species: Homo sapiens
Database: miEAA, miRWalk GO mature

microRNAs (12):
hsa-miR-92a-3p, hsa-miR-339-5p, hsa-miR-455-5p, hsa-miR-324-3p, hsa-miR-148b-3p, hsa-miR-125a-5p, hsa-let-7b-5p, hsa-miR-26b-5p, hsa-miR-335-5p, hsa-miR-24-3p, hsa-miR-222-3p, hsa-miR-193b-3p
